Organism: Homo sapiens
Source: miEAA, miRTarBase mature

microRNAs (30):
- hsa-miR-330-3p
- hsa-miR-495-3p
- hsa-miR-6835-3p
- hsa-miR-7-2-3p
- hsa-miR-548o-3p
- hsa-miR-518a-5p
- hsa-miR-23a-3p
- hsa-miR-1323
- hsa-miR-3941
- hsa-miR-8485
- hsa-miR-5688
- hsa-miR-7-5p
- hsa-miR-362-3p
- hsa-miR-329-3p
- hsa-miR-23c
- hsa-miR-548f-3p
- hsa-miR-130a-5p
- hsa-miR-6817-3p
- hsa-miR-527
- hsa-miR-548e-3p
- hsa-miR-548az-3p
- hsa-miR-552-5p
- hsa-miR-548a-3p
- hsa-miR-302c-5p
- hsa-miR-548ar-3p
- hsa-miR-548av-3p
- hsa-miR-7-1-3p
- hsa-miR-26b-3p
- hsa-miR-603
- hsa-miR-23b-3p

microRNA set: CRLS1
